Pathway: PID_S1P_S1P1_PATHWAY
Species: Rattus norvegicus
Database: MSigDB C2, Enrichment Map gene sets
Note: members projected from human orthologs

Genes (19):
- Gnaz (G protein subunit alpha z)
- Gnai3 (G protein subunit alpha i3)
- Gnai2 (G protein subunit alpha i2)
- Mapk1 (mitogen activated protein kinase 1)
- Plcb2 (phospholipase C, beta 2)
- Itgav (integrin subunit alpha V)
- Plcg1 (phospholipase C, gamma 1)
- Abcc1 (ATP binding cassette subfamily C member 1)
- Sphk1 (sphingosine kinase 1)
- Rhoa (ras homolog family member A)
- Gnai1 (G protein subunit alpha i1)
- Pdgfb (platelet derived growth factor subunit B)
- S1pr1 (sphingosine-1-phosphate receptor 1)
- Vegfa (vascular endothelial growth factor A)
- Gnao1 (G protein subunit alpha o1)
- Mapk3 (mitogen activated protein kinase 3)
- Rac1 (Rac family small GTPase 1)
- Pdgfrb (platelet derived growth factor receptor beta)
- Ptgs2 (prostaglandin-endoperoxide synthase 2)
